CTCFL (CCCTC-binding factor like)
Homo sapiens, ChEA3, ARCHS4 co-expression library

Content: the 300 genes whose expression follows the factor's most closely across public RNA-seq samples

Co-expressed genes (300):
ABCB10P4, PRAME, SSX1, CPED1, OR51B4, GAGE1, FAM178B, NUP214, SAGE1, OR51B5, ALDH1A2, ADAMTS14, RHOXF2, VWDE, TPTEP1, RPL23AP47, KCNH2, ZNF595, XKR3, GTSF1, GAGE2E, SSX3, MEIOB, SSX2, FAR2P4,
HOXB9, MAGEB1, RHAG, GATA1, PKLR, GAGE2A, HBZ, HBE1, VENTXP3, CDC45, CT55, ADAMTSL4, ACSM3, UFD1, NMU, CCDC122, UBAC1, HIC2, DSCR8, SIGLEC26P, UBBP4, MSH5, PI4KAP2, TRIM73, SSX2B,
NAA11, FOXL2NB, CFAP69, CRKL, IDO2, WTIP, PIM1, OLA1P3, MPP1, HTN1, FAM221A, CYB5R5, MAGEC1, PPIL2, ABCB10P3, FAM228B, GABRE, RBM28, KIR3DX1, ZBTB8B, MAGEC2, MCF2L2, SSX6P, TPH2, FBXO15,
PKD1L2, ZNF471, GAGE12F, GAGE12G, CCDC125, CCDC169, RPL23AP87, F2RL3, TCF23, ABO, ZNF716, CA5A, CSAG1, OR7D2, OR4F8P, ZNF793, GADL1, PTPRVP, NXNL2, FADS1, AKR1B15, TSLIG3C, EPPIN, SPATA6L, GALR1,
CT45A10, PPP5D1P, UBE2L3, TMEM212, TCAF2, PAGE5, ZNF670-ZNF695, ZNF556, SHISA9, MPV17L, ACOT11, POTEC, PCDHA4, LRRC57, INO80C, KCNV1, ZNF445, ESRRB, SKA1, KEL, AP4S1, NPFFR1, TIGD1, ZNF774, ZNF713,
FGF13, XRCC2, ACBD7, SCART1, DYNAP, SLC14A2, INTU, TMC2, SYCP2L, TTC7B, PHF19, ZNF506, HELB, FRK, CFAP92, ASPA, MYLK3, HCAR1, GTF2IP7, APH1A, HYKK, ABCA9, KCNG4, ASB3, ZYG11A,
LYRM7, TMEM116, HNRNPA1P54, CHAF1B, CCDC30, ORC1, WFDC1, ADAM32, NBPF6, CYP1D1P, SOD1P3, ANKRD20A3P, RPL23AP45, PDE11A, DRC8, EFCAB3, KIAA2012, MDC1, ANXA6, CLN5, ZNF562, USP24P1, LHFPL5, SNAP29, PASD1,
TOGARAM2, WDPCP, TAF8, MTO1, CHML, HBG2, MORN3, GLIPR1L2, RDH13, CATSPERG, CYSLTR1, RPS6KA5, EFCAB12, SLC25A21, MOGAT3, CRPPA, ZNF891, HBG1, IGFL4, POU5F2, WHAMMP3, HTRA4, PDCD6IPP2, HERC2P5, SLC35E3,
TEX9, NUGGC, TRAPPC3L, LAMP1, SLC22A25, MAGEA12, ADAMTSL3, OPA3, HERC2P8, SLC27A5, ATXN7L3, KIF6, CNKSR3, CCDC144NL, TPTE2P2, PCDHB1, RILPL1, FUT1, RPAP2, ZSCAN30, TMEM213, ZNF431, NARF, NMNAT1, CYP2F2P,
TMEM266, FRRS1, EFCAB6, ZNF850, FTLP13, TSSC2, FLII, ZNF26, ZNF37A, ZNF785, REXO1L1P, STPG1, CIZ1, ANKLE1, TLCD2, MYH9, CHMP4B, HSPA4L, GK5, ADGRD2, TMEM161B, RHD, TCEANC2, NFE2L1, CDC42BPB,
STARD8, HK1, ARHGAP6, PUS7L, TMEM192, SLFN12L, ZNF554, IGHVII-44-2, TUFMP1, DMC1, TRIM72, TCAM1P, ZNF665, SH2D3A, ANKRD20A8P, DLEU1, HMGN1P18, EXOC3L2, CCDC116, ARF3, CR1L, CENPB, LDHAL6CP, ORC4, ATP1A4,
CEP43, AGO3, IZUMO2, GSTO2, GIPR, SPTLC3, ZNF37BP, ASH2L, SEPTIN14, CYP46A1, ZNF519, PLXNB2, APP, GTF2IRD2, DELEC1, TAL1, ZNF675, FSIP2, LRRC74B, ZNF8, TMEM209, PRR19, ABRAXAS1, SPC25, ZNF674
